Organism: Homo sapiens
Source: DisGeNET, all sources
Class: Disease or Syndrome

Score 0.1 to 0.3 (11):
- APOB (apolipoprotein B)
- APOE (apolipoprotein E)
- EYA1 (EYA transcriptional coactivator and phosphatase 1)
- LDLR (low density lipoprotein receptor)
- PCK1 (phosphoenolpyruvate carboxykinase 1)
- PCK2 (phosphoenolpyruvate carboxykinase 2, mitochondrial)
- SIX1 (SIX homeobox 1)
- LDLRAP1 (low density lipoprotein receptor adaptor protein 1)
- ABCG5 (ATP binding cassette subfamily G member 5)
- ABCG8 (ATP binding cassette subfamily G member 8)
- PCSK9 (proprotein convertase subtilisin/kexin type 9)

Score below 0.1, mostly text-mined (1):
ATF6

Disease: Renal steatosis
UMLS: C4021796
